Organism: Homo sapiens
Source: Human Phenotype Ontology gene annotations

Genes with this phenotype in their diseases (1):
- MMP2 (matrix metallopeptidase 2): multicentric osteolysis, nodulosis, and arthropathy (OMIM:259600)

Further genes annotated to more specific terms (17):
EPHX2, LCAT, PPP1R17, LIPC, LDLR, UBIAD1, APOE, APOA2, ABCG8, ALDH18A1, SLC29A3, KERA, APOB, PCSK9, CHRDL1, GHR, APOA1

Phenotype: Peripheral opacification of the cornea
Reduced transparency of the peripheral region of the cornea.
Identifier: HP:0008011
Synonyms: Peripheral corneal opacity
Parent terms: is a Opacification of the corneal stroma
Child terms with annotated genes: Corneal arcus (17)
